Organism: Homo sapiens
Source: Enrichr library Rare Diseases GeneRIF ARCHS4 Predictions
Set type: genes associated with a disease
Resource: https://www.ncbi.nlm.nih.gov/gene/about-generif

Genes (200):
CYTH4, MAPK13, TCIRG1, SLC15A3, TNFSF13, PRKCD, ARRB2, IL1RN, RIPK1, ADA2, IL1B, ARAP1, FCGRT, ACSL1, PIK3AP1, FGR, CCRL2, SQOR, LITAF, CD163, C1QC, PIM3, ANPEP, IL15RA, TYROBP,
STAT6, MOB3C, EFHD2, SPHK1, CTSB, ABCD1, MYO9B, C3AR1, NFKB2, ACSL5, MAN2B1, STX11, SLC2A6, TMBIM1, SECTM1, TYMP, EHD1, IFI30, EMILIN2, LRP10, AP5B1, LGALS9, SLC43A2, VASP, NPL,
CTSH, CHMP4B, ADAMDEC1, AMPD3, UNC93B1, VDR, GPR132, METRNL, ICAM1, CD14, CD4, SOCS3, DHX58, NIPAL4, TLR2, C5AR1, GRAMD1A, PML, RAB7B, TAP1, GRN, STXBP2, RELB, TOM1, ADGRE2,
OSCAR, BCL2A1, CD274, APOBR, MMP19, CXCL3, EHBP1L1, CASP5, IFNGR2, FLVCR2, TLR8, LILRA6, MSC, CTSD, ELF4, IRF5, HELZ2, PPP1R18, TEP1, PIK3R5, NCF2, SIGLEC9, MVP, IRAK2, HLA-A,
SOCS1, GBP2, PFKFB3, STAB1, TNIP1, LCP2, ADORA2A, OASL, SLC7A7, COXFA4L3, CEBPB, LILRB4, SBNO2, VAV1, SIRPA, RHOG, CYBB, PARP10, OGFR, GPR84, TRAF1, LILRB5, CD40, AQP9, IL4R,
AOAH, HLA-DRB1, RPS6KA1, CYBA, TNFRSF1B, ZC3H12A, TICAM1, LILRB3, IL27, IL10RA, IRF1, ACOD1, SLAMF7, LAPTM5, PLAUR, SOD2, CCR5, HK3, RAB20, CREG1, RNF19B, STK40, TRIM25, LACTB, CSF1R,
HCK, LAMP1, GMIP, TNFRSF14, SPI1, ANXA11, NFKB1, PTGS2, BCL3, THEMIS2, PSAP, NINJ1, TBXAS1, NOD2, SUSD6, FOSL2, ELL, FFAR3, MAPKAPK2, TNFAIP2, ITGAX, HLA-E, LYN, NFKBIE, CTSZ,
FTL, PLEKHO2, SIGLEC1, CD68, KCNQ1, C1QA, MGAT1, TNF, FCER1G, PARP12, SRC, LILRB2, GAK, ARHGAP27, IER3, LILRB1, MAP2K3, CXCL16, PLEKHO1, PILRA, TMEM127, PTPN1, CCR1, SH3BP1, CTSS

Gene list: Hemorrhagic proctocolitis
